Organism: Sus scrofa
Source: Gene Ontology annotations
Aspect: biological process
Evidence codes: ISS sequence or structural similarity

Genes annotated directly (1):
- FOXL2 (forkhead box L2): involved in, ISS

GO term: female somatic sex determination
The determination of sex and sexual phenotypes in a female organism's soma.
Identifier: GO:0019101
Parent terms: is a somatic sex determination; is a female sex determination
